Organism: Drosophila melanogaster
Source: Gene Ontology annotations
Aspect: biological process
Evidence codes: IGI genetic interaction; IMP mutant phenotype

Genes annotated directly (3):
- Mmp1 (Matrix metalloproteinase 1): involved in, IMP PMID:28192468
- Mmp2 (Matrix metalloproteinase 2): involved in, IMP PMID:28192468
- robo1 (roundabout 1): involved in, IGI with robo2 PMID:18250318

GO term: embryonic heart tube formation
The process that gives rise to the embryonic heart tube. This process pertains to the initial formation of a structure from unspecified parts. The embryonic heart tube is an epithelial tube that will give rise to the mature heart.
Identifier: GO:0003144
Parent terms: is a embryonic epithelial tube formation; part of embryonic heart tube morphogenesis
